Organism: Mus musculus
Source: Mouse Genome Informatics, Mammalian Phenotype annotations of single-gene genotypes

Genes whose perturbation gives this phenotype (19):
- Cdk5rap2 (CDK5 regulatory subunit associated protein 2): Cdk5rap2<an>/Cdk5rap2<an> PMID:4596202; Cdk5rap2<Gt(RRO242)Byg>/Cdk5rap2<an> PMID:20460369
- dm (diminutive): dm/dm
- Eif2ak1 (eukaryotic translation initiation factor 2 alpha kinase 1): Eif2ak1<tm1Jjch>/Eif2ak1<tm1Jjch> PMID:11726526
- Hlb304: Hlb304/?
- Kit (Kit proto-oncogene receptor tyrosine kinase): Kit<W-42J>/Kit<+> PMID:7274658; Kit<W>/Kit<W>; Kit<W-v>/Kit<W-v> PMID:15393917; 21 more
- Kitl (kit ligand): Kitl<Sl-pan>/Kitl<Sl-pan> PMID:7683280; Kitl<Sl-22R>/Kitl<Sl-22R> PMID:12242245; Kitl<Sl-22R>/Kitl<+> PMID:12242245; 19 more
- Pdgfb (platelet derived growth factor subunit B): Pdgfb<tm1Cbet>/Pdgfb<tm1Cbet> PMID:7958863
- Polg (polymerase (DNA directed), gamma): Polg<tm1Prol>/Polg<tm1Prol> PMID:19734452
- Rpl5 (ribosomal protein L5): Rpl5<Skax23-Jus>/Rpl5<+> PMID:34464976
- Sf3b1 (splicing factor 3b, subunit 1): Sf3b1<tm1Hko>/Sf3b1<+> PMID:25481243
- Slc4a1 (solute carrier family 4 (anion exchanger), member 1): Slc4a1<l11Jus51>/Slc4a1<l11Jus51> PMID:12955145
- Smap1 (small ArfGAP 1): Smap1<tm1.1Sata>/Smap1<tm1.1Sata> PMID:23434593
- Snai2 (snail family zinc finger 2): Snai2<tm2Grid>/Snai2<tm2Grid> PMID:12149208
- Tfr2 (transferrin receptor 2): Tfr2<tm1.1Anro>/Tfr2<tm1.1Anro> PMID:20179178
- Tmcc2 (transmembrane and coiled-coil domains 2): Tmcc2<em1Tar>/Tmcc2<em1Tar> PMID:35563652
- Tnfsf11 (tumor necrosis factor (ligand) superfamily, member 11): Tnfsf11<tm1Pngr>/Tnfsf11<tm1Pngr> PMID:9950424
- Tpi1 (triosephosphate isomerase 1): Tpi1<rbc19>/Tpi1<rbc19> PMID:29720471
- Trp53 (transformation related protein 53): Trp53<tm3.1Glo>/Trp53<+> PMID:23656786
- Zfp574 (zinc finger protein 574): Zfp574<em1Btlr>/Zfp574<em1Btlr> PMID:39047044

Further genes annotated to more specific terms (2):
- Fbxo7 (F-box protein 7)
- Flvcr1 (feline leukemia virus subgroup C cellular receptor 1)

Phenotype: macrocytic anemia
deficiency of red blood cells in which the remaining circulating erythrocyte corpuscular volume is larger than normal; most commonly due to megaloblastic anemia, or a deficiency of either vitamin B12 or folic acid
Identifier: MP:0002811
Synonyms: macrocytic anaemia
Parent terms: is a anemia
Child terms with annotated genes: hypochromic macrocytic anemia (1); hyperchromic macrocytic anemia (2)
